Disease: Bartter disease
Species: Drosophila melanogaster
Database: Alliance of Genome Resources disease annotations
Description: A group of disorders caused by defective salt reabsorption in the ascending LOOP OF HENLE. It is characterized by severe salt-wasting, HYPOKALEMIA; HYPERCALCIURIA; metabolic ALKALOSIS, and hyper-reninemic HYPERALDOSTERONISM without HYPERTENSION. There are several subtypes including ones due to mutations in the renal specific SODIUM-POTASSIUM-CHLORIDE SYMPORTERS.
Identifier: DOID:445
Synonyms: aldosteronism with hyperplasia of the adrenal cortex; Bartter's Disease; Bartter's syndrome; Bartters Disease; Bartters syndrome; Bartter syndrome
Parent terms: is a monogenic disease; is a syndrome; is a primary hyperaldosteronism; is a renal tubular transport disease
Child terms with annotated genes: Bartter disease type 1 (2); Bartter disease type 2 (1); Bartter disease type 3 (1); Bartter disease type 4b (1); Bartter disease type 5 (1)
Evidence codes: IEA electronic annotation

Associated genes (2):
- ClC-a (Chloride channel-a): implicated via orthology, IEA based on Clcnkb (Mmu)
- Ncc69 (sodium chloride cotransporter 69): implicated via orthology, IEA based on SLC12A1 (Hsa)

Further genes annotated to more specific terms (3):
- NKCC (sodium potassium chloride cotransporter)
- MAGE (MAGE)
- Irk3 (Inwardly rectifying potassium channel 3)
